# small molecule transport: normal (potassium(1+))

Organism: Saccharomyces cerevisiae S288C
Source: Saccharomyces Genome Database phenotype annotations

Genes whose perturbation gives this phenotype (2):
- TOK1 (Tok1p): null, classical genetics, potassium efflux PMID:12535075
- TRK2 (Trk2p): null, classical genetics, normal potassium efflux PMID:12535075

Parent terms: is a small molecule transport: normal
